# hereditary lymphedema IC

Organism: Homo sapiens
Source: Alliance of Genome Resources disease annotations
Evidence codes: IAGP association of genotype and phenotype

A hereditary lymphedema characterized by autosomal dominant inheritance that has material basis in mutation in the GJC2 gene on chromosome 1q42.

Associated genes (1):
- GJC2 (gap junction protein gamma 2): implicated, IAGP

Identifier: DOID:0070208
Synonyms: LMPH1C; LYMPHATIC MALFORMATION 3
Parent terms: is a hereditary lymphedema; is a autosomal dominant disease
